Organism: Homo sapiens
Source: Enrichr library DepMap CRISPR GeneDependency CellLines 2023
Set type: genes whose CRISPR knockout reduces the fitness of a cancer cell line
Resource: https://depmap.org/

Genes (363):
ABHD11, ACSL4, ADAT3, ADCY3, ADSS2, AHCYL1, AK2, ALAS1, AP1M1, APC, ARHGAP45, ARMH3, ATG9A, ATIC, ATP1B3, ATP5MG, ATP6V0A2, ATXN7L3, AURKAIP1, B3GNT4, BCL11A, BCL2, BCS1L, BLTP2, BRD7,
BRD9, BRIP1, BTAF1, C17orf58, C9orf78, CA5A, CAB39, CACNB3, CAD, CARM1, CBFB, CBLL1, CCNC, CCND3, CD2BP2, CDC42SE1, CDIN1, CDK6, CDS2, CEP43, CEP85, CERS2, CHCHD3, CHTOP, CIAO2A,
CIT, CLDN6, CNN2, CNOT9, COA5, COG2, COG4, COX4I1, COX5B, COX6B1, COX6C, COXFA4, CPAP, CPOX, CRYGD, CTDNEP1, CUL2, CYC1, CYP2A13, DAXX, DDA1, DET1, DHODH, DICER1, DLST,
DNAJB11, DNAJC19, DNLZ, DOT1L, DPY30, DROSHA, DUXA, EBF1, EHMT2, EIF4E2, EIF4H, ELOF1, EMC1, EMC2, EMC4, EMC6, ENO1, EP300, ERCC4, FAAP100, FAF2, FAM50A, FANCA, FANCD2, FANCI,
FANCL, FARS2, FBLIM1, FDFT1, FDX1, FKBP1A, FKBP8, FLT3, FOXO3, FPGS, FRG2C, GALP, GART, GCSH, GFM1, GJC3, GLRX5, GNA15, GNG5, GOLGA6D, GOLGA8M, GOLGA8N, GTF2I, GZMH, H2AC8,
H3-4, HARS2, HCN2, HEATR5B, HIF1AN, HNRNPA1, HSD17B10, HSD17B12, HUS1, IFITM2, IGLON5, IKZF1, IMPDH2, IPPK, IREB2, ITPR1, KAT7, KDSR, KIAA2013, KIF14, KIFBP, KMT2A, KMT5B, KRT33A, KRTAP10-1,
KRTAP10-9, KRTAP4-3, KRTAP5-1, KRTAP5-3, LDLR, LIAS, LIG1, LLPH, LPAR5, LSM12, MAML1, MAP1LC3B, MARCHF5, MBNL1, MBTPS2, MED10, MED13L, MED15, MED16, MED19, MED23, MED24, MED25, MED7, MEF2C,
MEN1, METTL1, MGAT1, MICOS10, MIOS, MIX23, MLX, MMGT1, MPHOSPH6, MRE11, MRPL24, MRPL28, MRPL50, MRPS17, MRPS35, MT1G, MT1X, MT2A, MTF1, MTHFD1, MYB, MYBL2, NAMPT, NASP, NCLN,
NDUFA13, NFE2L3, NFYA, NME2, NMNAT1, NPEPPS, NSMCE1, NUP58, OR1E2, OR2M7, OR4C46, OR4D9, ORC3, PAN2, PARS2, PBX2, PDCD6, PDX1, PEDS1, PFAS, PI4KB, PIK3CD, PLEKHM1, PMM2, PNISR,
PNKP, POLR1D, POLR1G, POT1, PPA2, PPCDC, PPCS, PPP6C, PRAMEF18, PRAMEF20, PRCC, PRDM10, PRPF39, PRR30, PSMG1, PTP4A2, PTTG1, PYM1, QRSL1, RAB10, RAB13, RAB5C, RAB6A, RABIF, RB1CC1,
RBM12, RBSN, RCC1L, RCOR1, RER1, RFK, RFWD3, RHOA, RNF31, RPIA, RPP25L, RSRC2, RTTN, RUNX1, S100A11, SDHA, SDHAF2, SDHB, SEC62, SEPHS2, SEPTIN14, SETDB1, SFR1, SIGLEC11, SINHCAF,
SLC20A1, SLC25A10, SLC25A26, SLC25A5, SLC25A51, SLC35A2, SLC39A10, SLC4A5, SLC4A7, SLC5A3, SLC6A8, SLX4, SMARCC1, SMARCD1, SMS, SPTSSA, SSBP3, STAMBP, STK11, STK40, STMN1, STN1, STRIP1, SUZ12, SYNCRIP,
TADA2B, TAF5L, TAF6L, TAFAZZIN, TCERG1, TEDC1, TEF, TEFM, TEN1, TEX44, TGFBRAP1, THAP5, TKT, TMEM41B, TMSB10, TOR2A, TOX4, TRAF2, TRIM61, TRMT10C, TRMT6, TRNAU1AP, TSC2, TUBD1, TUBE1,
TWF1, TXNRD1, TYRO3, UBE2G2, UBE2S, UBE2T, UBE2V1, UMPS, UNC50, UQCC1, UQCC2, UQCC3, UQCR10, UQCR11, UQCRB, UQCRQ, UROS, USE1, UTP14A, VPS16, VPS39, VPS45, VPS52, VPS8, VTI1B,
WASHC2C, WDR44, WDR59, XRCC2, YPEL1, YTHDF2, ZC3H13, ZC3H3, ZEB2, ZMYND8, ZNF217, ZNF687, ZP3

Gene list: SEMK2
